Antiphospholipid syndrome
Homo sapiens, Enrichr library Rare Diseases AutoRIF Gene Lists

Set type: genes associated with a disease
Resource: https://amp.pharm.mssm.edu/geneshot/

Genes (108):
- PTS (6-pyruvoyltetrahydropterin synthase)
- FGR (FGR proto-oncogene, Src family tyrosine kinase)
- SCT (secretin)
- POMC (proopiomelanocortin)
- TLR7 (toll like receptor 7)
- TLR2 (toll like receptor 2)
- CAST (calpastatin)
- MARCO (macrophage receptor with collagenous structure)
- SACS (sacsin molecular chaperone)
- CRP (C-reactive protein)
- EGFR (epidermal growth factor receptor)
- PF4 (platelet factor 4)
- BAD (BCL2 associated agonist of cell death)
- OAT (ornithine aminotransferase)
- S100A10 (S100 calcium binding protein A10)
- SPR (sepiapterin reductase)
- TFPI (tissue factor pathway inhibitor)
- APC (APC regulator of Wnt signaling pathway)
- HLA-DQB1 (major histocompatibility complex, class II, DQ beta 1)
- MSC (musculin)
- APOH (apolipoprotein H)
- NLRP3 (NLR family pyrin domain containing 3)
- MPL (MPL proto-oncogene, thrombopoietin receptor)
- ANXA2 (annexin A2)
- CD46 (CD46 molecule)
- C6 (complement C6)
- C3 (complement C3)
- CAD (carbamoyl-phosphate synthetase 2, aspartate transcarbamylase, and dihydroorotase)
- CD34 (CD34 molecule)
- ANXA5 (annexin A5)
- KIT (KIT proto-oncogene, receptor tyrosine kinase)
- AGA (aspartylglucosaminidase)
- CD63 (CD63 molecule)
- ACR (acrosin)
- SRC (SRC proto-oncogene, non-receptor tyrosine kinase)
- POLE (DNA polymerase epsilon, catalytic subunit)
- MAL (mal, T cell differentiation protein (MAL blood group))
- RHO (rhodopsin)
- GDA (guanine deaminase)
- IRAK2 (interleukin 1 receptor associated kinase 2)
- CD40 (CD40 molecule)
- ASL (argininosuccinate lyase)
- PAM (peptidylglycine alpha-amidating monooxygenase)
- ICAM1 (intercellular adhesion molecule 1)
- CIC (capicua transcriptional repressor)
- TAT (tyrosine aminotransferase)
- PROCR (protein C receptor)
- ABO (ABO, alpha 1-3-N-acetylgalactosaminyltransferase and alpha 1-3-galactosyltransferase)
- STAT4 (signal transducer and activator of transcription 4)
- PIGF (phosphatidylinositol glycan anchor biosynthesis class F)
- PRKN (parkin RBR E3 ubiquitin protein ligase)
- PNP (purine nucleoside phosphorylase)
- CD4 (CD4 molecule)
- IL10 (interleukin 10)
- GAN (gigaxonin)
- SERPINE1 (serpin family E member 1)
- ACE (angiotensin I converting enzyme)
- MAK (male germ cell associated kinase)
- HLA-DRB4 (major histocompatibility complex, class II, DR beta 4)
- TF (transferrin)
- FOXP3 (forkhead box P3)
- C4A (complement C4A (Chido/Rodgers blood group))
- TNF (tumor necrosis factor)
- CD14 (CD14 molecule)
- STS (steroid sulfatase)
- RAN (RAN, member RAS oncogene family)
- SRI (sorcin)
- PTGS2 (prostaglandin-endoperoxide synthase 2)
- GPI (glucose-6-phosphate isomerase)
- DPT (dermatopontin)
- CA2 (carbonic anhydrase 2)
- FLT1 (fms related receptor tyrosine kinase 1)
- MTHFR (methylenetetrahydrofolate reductase)
- TNN (tenascin N)
- CD36 (CD36 molecule (CD36 blood group))
- PRL (prolactin)
- TLR4 (toll like receptor 4)
- APOB (apolipoprotein B)
- TTPA (alpha tocopherol transfer protein)
- CD19 (CD19 molecule)
- CAPS (calcyphosine)
- APOE (apolipoprotein E)
- C5 (complement C5)
- MPO (myeloperoxidase)
- C2 (complement C2)
- VWF (von Willebrand factor)
- MTOR (mechanistic target of rapamycin kinase)
- HP (haptoglobin)
- TPO (thyroid peroxidase)
- C4B (complement C4B (Chido/Rodgers blood group))
- BCR (BCR activator of RhoGEF and GTPase)
- TLR8 (toll like receptor 8)
- NOS3 (nitric oxide synthase 3)
- MOK (MOK protein kinase)
- ADAMTS13 (ADAM metallopeptidase with thrombospondin type 1 motif 13)
- STAT3 (signal transducer and activator of transcription 3)
- MYD88 (MYD88 innate immune signal transduction adaptor)
- HLA-DRB1 (major histocompatibility complex, class II, DR beta 1)
- GAL (galanin and GMAP prepropeptide)
- CCL2 (C-C motif chemokine ligand 2)
- JAK2 (Janus kinase 2)
- AFM (afamin)
- TG (thyroglobulin)
- KY (kyphoscoliosis peptidase)
- FAS (Fas cell surface death receptor)
- REN (renin)
- SSB (small RNA binding exonuclease protection factor La)
- PAH (phenylalanine hydroxylase)
